dTTP biosynthetic process
Xenopus laevis, Gene Ontology annotations

The chemical reactions and pathways resulting in the formation of dTTP, deoxyribosylthymine triphosphate.

Identifier: GO:0006235
Synonyms: dTTP anabolism; dTTP biosynthesis; dTTP formation; dTTP synthesis
Parent terms: is a deoxyribonucleoside triphosphate biosynthetic process; is a pyrimidine deoxyribonucleoside triphosphate biosynthetic process; is a pyrimidine deoxyribonucleotide biosynthetic process; is a dTTP metabolic process
Aspect: biological process
Evidence codes: IEA electronic annotation; ISS sequence or structural similarity

Genes annotated directly (3):
- nme3.L (NME/NM23 nucleoside diphosphate kinase 3 L homeolog): acts upstream of or within, ISS
- nme3.S (NME/NM23 nucleoside diphosphate kinase 3 S homeolog): acts upstream of or within, ISS
- tyms.L (thymidylate synthetase L homeolog): acts upstream of or within, IEA
